# sulprostone

Organism: Homo sapiens
Source: DrugCentral

Targets (4):
- PTGFR (prostaglandin F receptor): agonist; pKi 6.7; gpcr
- PTGER4 (prostaglandin E receptor 4): pKi 5.111; gpcr
- PTGER3 (prostaglandin E receptor 3): agonist; pKi 9.46; gpcr
- PTGER1 (prostaglandin E receptor 1): agonist; pKi 7; gpcr
